Organism: Homo sapiens
Source: GenCC gene-disease validity submissions

Genes (1):
- MVK (mevalonate kinase): supportive (autosomal recessive, Orphanet) PMID:10369262 PMID:11313769; definitive (autosomal recessive, G2P) PMID:11313769 PMID:16435210

Disease: hyperimmunoglobulinemia D with periodic fever
Identifier: MONDO:0009849
